Disease: Developmental Disabilities (part 1 of 2)
Species: Mus musculus
Database: Rat Genome Database disease ontology annotations
Description: Disorders in which there is a delay in development based on that expected for a given age level or stage of development. These impairments or disabilities originate before age 18, may be expected to continue indefinitely, and constitute a substantial impairment. Biological and nonbiological factors are involved in these disorders. (From American Psychiatric Glossary, 6th ed)
Identifier: DOID:9008086
Synonyms: Child Development Deviation; Child Development Deviations; Child Development Disorder; Child Development Disorders; Child Development Disorders, Specific; Developmental Delay
Parent terms: is a Neurodevelopmental Disorders
Child terms with annotated genes: AGAT deficiency (1); Ogden syndrome (1); succinic semialdehyde dehydrogenase deficiency (1); 3MC syndrome 3 (3); periventricular nodular heterotopia 7 (1); Arboleda-Tham syndrome (3); cerebellar hypoplasia (80); brachycephaly, trichomegaly, and developmental delay (1); developmental delay, hypotonia, and impaired language (1); early-onset epilepsy 2 (1); Zaki syndrome (1); diphthamide deficiency syndrome (4); cerebellar atrophy, developmental delay, and seizures (1); cerebellar atrophy with seizures and variable developmental delay (2); immunodeficiency, developmental delay, and hypohomocysteinemia (1); ICHAD syndrome (1); sideroblastic anemia with B-cell immunodeficiency, periodic fevers, and developmental delay (1); microcephaly, seizures, and developmental delay (2); Bainbridge-Ropers syndrome (1); cerebellofaciodental syndrome (1); AMED syndrome (1); congenital limbs-face contractures-hypotonia-developmental delay syndrome (2); osteosclerotic metaphyseal dysplasia (1); DeSanto-Shinawi syndrome (1); hypotonia, ataxia, and delayed development syndrome (1); complex cortical dysplasia with other brain malformations 15 (1); Siddiqi syndrome (1); Pierpont syndrome (1); hypermethioninemia due to adenosine kinase deficiency (1); Oliver-McFarlane syndrome (1); Cohen syndrome (2); Frank-Ter Haar syndrome (1); Bosch-Boonstra-Schaaf optic atrophy syndrome (1); congenital heart defects, dysmorphic facial features, and intellectual developmental disorder (1); spondylometaphyseal dysplasia Megarbane-Dagher-Melike type (1); KINSSHIP syndrome (1); DEVELOPMENTAL DELAY WITH DYSMORPHIC FACIES AND DENTAL ANOMALIES (1); DEVELOPMENTAL DELAY, IMPAIRED SPEECH, AND BEHAVIORAL ABNORMALITIES (2); Cleft Palate, Proliferative Retinopathy, and Developmental Delay (1); Nizon-Isidor Syndrome (1); Roifman-Chitayat Syndrome (2); DEVELOPMENTAL DELAY, INTELLECTUAL DISABILITY, OBESITY, AND DYSMORPHIC FEATURES (2); Turnpenny-Fry Syndrome (1); DEVELOPMENTAL DELAY, IMPAIRED GROWTH, DYSMORPHIC FACIES, AND AXONAL NEUROPATHY (2); Arthrogryposis, Cleft Palate, Craniosynostosis, and Impaired Intellectual Development (1); Osteoporosis, Childhood- or Juvenile-Onset, with Developmental Delay (1); TRIOKINASE AND FMN CYCLASE DEFICIENCY SYNDROME (1); Rajab Interstitial Lung Disease with Brain Calcifications (3); Pseudo-TORCH Syndrome (3); Developmental Delay with Hypotonia, Myopathy, and Brain Abnormalities (1); Lamb-Shaffer Syndrome (1); Microcephaly, Cataracts, Impaired Intellectual Development, and Dystonia with Abnormal Striatum (1); Growth Retardation, Developmental Delay, Coarse Facies, and Early Death (1); LEUKOENCEPHALOPATHY, DEVELOPMENTAL DELAY, AND EPISODIC NEUROLOGIC REGRESSION SYNDROME (1); Li-Campeau Syndrome (1); Glycosylphosphatidylinositol Biosynthesis Defect 25 (1); KOHLSCHUTTER-TONZ SYNDROME-LIKE (1); CEREBELLAR DYSFUNCTION, IMPAIRED INTELLECTUAL DEVELOPMENT, AND HYPOGONADOTROPIC HYPOGONADISM (1); Faundes-Banka Syndrome (1); DEVELOPMENTAL DELAY, HYPOTONIA, MUSCULOSKELETAL DEFECTS, AND BEHAVIORAL ABNORMALITIES (1)
Evidence codes: IMP mutant phenotype; ISO sequence orthology

Genes annotated directly (981):
- Deaf1: ISO from ClinVar PMID:24668509
- Gfap: ISO from ClinVar PMID:11138011
- Tcf12: ISO from ClinVar PMID:25741868
- Gabbr2: ISO from ClinVar PMID:25741868
- F2: ISO from ClinVar PMID:20301327
- Ap4m1: ISO from ClinVar PMID:24700674
- Rnaseh2a (ribonuclease H2, large subunit): ISO from ClinVar PMID:21454563
- Grin2a: ISO from ClinVar PMID:21681106
- Med12l: ISO from ClinVar PMID:25741868
- Scn2a: ISO from ClinVar PMID:18414213; ISO from ClinVar PMID:23708187
- Pik3cd: ISO from ClinVar PMID:25741868
- Mettl23 (methyltransferase like 23): ISO from ClinVar PMID:25741868
- Rars1: ISO from ClinVar PMID:24777941
- Prr12: ISO from ClinVar PMID:25741868
- Cc2d1a: ISO from ClinVar PMID:25741868
- Stag2: ISO from ClinVar PMID:25741868
- Actl6a: ISO from ClinVar PMID:25741868
- Rogdi: ISO from ClinVar PMID:22424600
- Ampd2: ISO from ClinVar PMID:25558065
- Aaas: ISO from ClinVar PMID:11159947
- Frmpd4: ISO from ClinVar PMID:25741868
- Gch1: ISO from ClinVar PMID:23660475
- Tmco1: ISO from ClinVar PMID:25741868
- Alms1: ISO from ClinVar PMID:17594715
- Clcn4: ISO from ClinVar PMID:23647072
- Vcp: ISO from ClinVar PMID:25741868
- Get4: ISO from ClinVar PMID:32395830
- Fbxw7: ISO from ClinVar PMID:25741868
- Ppp2r5c: ISO from ClinVar PMID:25741868
- Mecp2: ISO from ClinVar PMID:10508514; ISO from CTD PMID:19559301
- Clcn6: ISO from ClinVar PMID:25741868
- Tbx3: ISO from ClinVar PMID:25741868
- Mid1 (midline 1): ISO from ClinVar PMID:28492532
- Actl6b: ISO from ClinVar PMID:25741868
- Nbn: ISO from ClinVar PMID:25741868
- Kcnt1: ISO from CTD PMID:23086397; ISO from ClinVar PMID:25741868
- Pnpla1: ISO from ClinVar PMID:25741868
- Grip1: ISO from ClinVar PMID:21383172
- Frmd5 (FERM domain containing 5): ISO from ClinVar PMID:25741868
- Cntn4: ISO from ClinVar; ISO from CTD PMID:15106122
- Lmx1b: ISO from ClinVar PMID:25741868
- Chrna2: ISO from ClinVar PMID:28492532
- Marveld2: ISO from ClinVar PMID:25741868
- Zmiz1: ISO from ClinVar PMID:25741868
- Sqstm1: ISO from ClinVar PMID:25741868
- Acp5 (acid phosphatase 5, tartrate resistant): ISO from ClinVar PMID:21217752
- Celsr2: ISO from ClinVar PMID:26539891
- Sptan1: ISO from ClinVar PMID:25741868
- Cacna1s: ISO from ClinVar PMID:25741868
- Ryr3: ISO from ClinVar PMID:10664581
- Cacna1g: ISO from ClinVar PMID:25741868
- Porcn: ISO from ClinVar PMID:25741874
- Ubr5: ISO from ClinVar PMID:25741868
- Ehmt1: ISO from ClinVar PMID:15805155
- Rnpc3: ISO from ClinVar PMID:24480542
- Camkmt: ISO from CTD PMID:26247364
- Zdhhc15: ISO from ClinVar PMID:25741868
- Gabrb2: ISO from ClinVar PMID:25741868
- Ap1g1: ISO from ClinVar PMID:25741868
- Mtor: ISO from ClinVar PMID:23636326
- Rab5b (RAB5B, member RAS oncogene family): ISO from ClinVar PMID:25741868
- Wwox: ISO from ClinVar PMID:16199547
- Tbx1: ISO from ClinVar PMID:16199547
- Ap1s2 (adaptor-related protein complex 1, sigma 2 subunit): ISO from ClinVar PMID:17186471
- Ckap5: ISO from ClinVar PMID:12569123
- Grik2: ISO from ClinVar PMID:25741868
- Acads: ISO from ClinVar PMID:14506246
- Kcna1 (potassium voltage-gated channel, shaker-related subfamily, member 1): ISO from ClinVar PMID:20301785
- Ift172: ISO from ClinVar PMID:24140113
- Odad2 (outer dynein arm docking complex subunit 2): ISO from ClinVar PMID:25741868
- Kcnb1: ISO from ClinVar PMID:1881453
- Nog: ISO from ClinVar PMID:16532400
- Rab11a: ISO from ClinVar PMID:25741868
- Wfs1: ISO from ClinVar PMID:22662265
- Mks1: ISO from ClinVar PMID:16415886
- Setbp1: ISO from ClinVar PMID:16199547
- Tcf20: ISO from ClinVar PMID:25741868
- Slc35a2: ISO from ClinVar PMID:25741868
- Kirrel3 (kirre like nephrin family adhesion molecule 3): ISO from ClinVar PMID:25741868
- Th: ISO from ClinVar PMID:20056467
- Alg13: ISO from ClinVar PMID:33734437
- Tra2b (transformer 2 beta): ISO from ClinVar PMID:25741868
- Dmd: ISO from ClinVar PMID:15643612
- Rras2: ISO from ClinVar PMID:25741868
- Cacna1e: ISO from ClinVar PMID:17660294
- Foxg1: ISO from ClinVar PMID:1356269
- Rlim: ISO from ClinVar PMID:25741868
- Cdk5rap2: ISO from ClinVar PMID:25741868
- Rnf43 (ring finger protein 43): ISO from ClinVar PMID:25741868
- Adnp: ISO from ClinVar PMID:24531329
- Pah: ISO from ClinVar PMID:11486900
- Dpagt1: ISO from ClinVar PMID:22742743
- Msl3: ISO from ClinVar PMID:25741868; ISO from CTD PMID:30224647
- Kmt2e: ISO from ClinVar PMID:25741868
- Zswim6: ISO from ClinVar PMID:25741868
- Chrnb1: ISO from ClinVar PMID:17576681
- Gabrb1: ISO from ClinVar PMID:25741868
- Camk2a: ISO from ClinVar PMID:25741868
- Csde1: ISO from ClinVar PMID:25741868
- Epg5: ISO from ClinVar PMID:25741868
- Rfx7: ISO from ClinVar PMID:25741868
- Dars2: ISO from ClinVar PMID:17384640
- Col4a4: ISO from ClinVar PMID:25741868
- Pacs2: ISO from ClinVar PMID:25741868
- Tecpr2: ISO from ClinVar PMID:25741868
- Ahcy: ISO from ClinVar PMID:25741868
- Szt2: ISO from ClinVar PMID:25741868
- Trpm4 (transient receptor potential cation channel, subfamily M, member 4): ISO from ClinVar PMID:21887725
- Pccb: ISO from ClinVar PMID:25741868
- Mast1: ISO from ClinVar PMID:25741868
- Huwe1 (HECT, UBA and WWE domain containing 1): ISO from ClinVar PMID:18252223
- Atp5po: ISO from ClinVar PMID:25741868
- Ppp2r5d: ISO from ClinVar PMID:19344873
- Sox4: ISO from ClinVar PMID:25741868
- Ifih1: ISO from ClinVar PMID:24686847; ISO from ClinVar PMID:25741868
- Ngly1: ISO from ClinVar PMID:16199547
- Grin1 (glutamate receptor, ionotropic, NMDA1 (zeta 1)): ISO from ClinVar PMID:25741868
- Unc93b1 (unc-93 homolog B1, TLR signaling regulator): ISO from ClinVar PMID:38780621
- Smc3: ISO from ClinVar PMID:20301283
- Col11a2: ISO from ClinVar PMID:15372529
- Pnpo: ISO from ClinVar PMID:15772097
- Frrs1l: ISO from ClinVar PMID:23056405
- Fa2h: ISO from ClinVar PMID:15337768
- Tubb3: ISO from ClinVar PMID:18414213
- Extl3: ISO from ClinVar PMID:25741868
- Lrp1: ISO from ClinVar PMID:25741868
- Med13 (mediator complex subunit 13): ISO from ClinVar PMID:25741868
- Coq8a: ISO from ClinVar PMID:18319074
- Ncam2: ISO from ClinVar PMID:25741868
- Pex6 (peroxisomal biogenesis factor 6): ISO from ClinVar PMID:15542397
- Knl1: ISO from ClinVar PMID:18414213
- Tbr1: ISO from ClinVar PMID:25741868
- Tubb2b: ISO from ClinVar PMID:18414213
- Gabbr1: ISO from ClinVar PMID:25741868
- Cul3: ISO from ClinVar PMID:25741868
- Tmem208: ISO from ClinVar PMID:25741868
- Tubb4b: ISO from ClinVar PMID:25741868
- Myo7a: ISO from ClinVar PMID:16470552
- Fktn: ISO from ClinVar PMID:10545611
- Naa15 (N(alpha)-acetyltransferase 15, NatA auxiliary subunit): ISO from ClinVar PMID:25741868
- Slitrk6: ISO from ClinVar PMID:25741897
- Megf8: ISO from ClinVar PMID:25741868
- Camta1: ISO from ClinVar PMID:25741868
- Pgap3: ISO from ClinVar PMID:17576681
- Pgap1: ISO from ClinVar PMID:25741868
- Ccdc88c: ISO from ClinVar PMID:18414213
- Kcna2: ISO from ClinVar PMID:25741868
- Cdk13: ISO from ClinVar PMID:25741868
- Aff4: ISO from ClinVar PMID:25730767
- Vldlr: ISO from ClinVar PMID:25741868
- Unc80 (unc-80, NALCN activator): ISO from ClinVar PMID:25741868
- Rps6ka3: ISO from ClinVar PMID:11180593
- Slc19a3: ISO from ClinVar PMID:23423671
- Grm7: ISO from ClinVar PMID:25741868
- Nars1: ISO from ClinVar PMID:25741868
- Cr2 (complement receptor 2): ISO from ClinVar PMID:22035880
- Kif7: ISO from ClinVar PMID:16199547
- Pmp22: ISO from ClinVar PMID:10399754; ISO from CTD PMID:17275665
- Syt1: ISO from ClinVar PMID:25741868
- Parn: ISO from ClinVar PMID:25741868
- Vhl: ISO from ClinVar PMID:10878807
- Col7a1: ISO from ClinVar PMID:10504458
- Gk: ISO from ClinVar PMID:25741868
- Nans: ISO from CTD PMID:27213289
- Pcdh19: ISO from ClinVar PMID:21053371
- Il1rapl1: ISO from ClinVar PMID:25741868
- Crebbp: ISO from ClinVar PMID:16757948
- Hnrnpk: ISO from ClinVar PMID:25741868
- Dock8 (dedicator of cytokinesis 8): ISO from CTD PMID:18060736
- Ophn1: ISO from ClinVar PMID:25741868
- 1600014C10Rik: ISO from ClinVar PMID:23166001
- Kif11: ISO from ClinVar PMID:25741868
- Impdh2: ISO from ClinVar PMID:25741868
- Arid1b: ISO from ClinVar PMID:17576681
- Fgfr3: ISO from ClinVar PMID:10053006
- Cpap: ISO from ClinVar PMID:15793586
- Lztr1: ISO from ClinVar PMID:24362817
- Gmppb: ISO from ClinVar PMID:25741868
- Emc1 (ER membrane protein complex subunit 1): ISO from ClinVar PMID:25741868
- Pten: ISO from ClinVar PMID:10866302; ISO from CTD PMID:18759867
- Kcnj1: ISO from ClinVar PMID:10611379
- Tcf4: ISO from ClinVar PMID:12848929
- Cdh2: ISO from ClinVar PMID:25741868
- Slc4a4: ISO from CTD PMID:18614622
- Parp10: ISO from ClinVar PMID:25741868
- Pgap2 (post-GPI attachment to proteins 2): ISO from ClinVar PMID:25741868
- Snap25: ISO from ClinVar PMID:25741868
- Bcorl1: ISO from ClinVar PMID:25741868
- Clcn3: ISO from ClinVar PMID:24033266
- Col4a2: ISO from ClinVar PMID:22209247
- Foxl2: ISO from ClinVar PMID:16283882
- Wars1: ISO from ClinVar PMID:36937954
- Scn5a (sodium channel, voltage-gated, type V, alpha): ISO from ClinVar PMID:15840476
- Notch3: ISO from ClinVar PMID:25394726
- Smad3: ISO from ClinVar PMID:25741868
- Ints6: ISO from ClinVar PMID:25741868
- Flna: ISO from ClinVar PMID:28492532
- Mmachc: ISO from ClinVar PMID:16311595
- Dot1l: ISO from ClinVar PMID:37827158
- Kif1a: ISO from ClinVar PMID:25209998; ISO from CTD PMID:30559488
- Kcna3: ISO from ClinVar PMID:25741868
- Sdha: ISO from ClinVar PMID:20484225
- Slc13a5: ISO from ClinVar PMID:25741868
- Camk2b: ISO from ClinVar PMID:25741868
- Atp8a2: ISO from ClinVar PMID:25741868
- Foxp2: ISO from ClinVar PMID:27572252
- Atp1a3: ISO from ClinVar PMID:14499619
- Pigo: ISO from ClinVar PMID:22683086
- Hnrnpr: ISO from ClinVar PMID:16757948
- Trmt1: ISO from ClinVar PMID:25741868
- Eln: ISO from ClinVar PMID:10190538
- Taok1: ISO from ClinVar PMID:25741868
- Pdha1: ISO from ClinVar PMID:10679936
- Col1a2: ISO from ClinVar PMID:25741868
- Slc9a6: ISO from ClinVar PMID:25741868
- Iqsec2: ISO from ClinVar PMID:25741868
- Kcnma1: ISO from ClinVar PMID:25741868
- Npc1: ISO from ClinVar PMID:10521290
- Zfp532: ISO from ClinVar PMID:25741868
- Bbs12: ISO from ClinVar PMID:20827784
- Stard9: ISO from ClinVar PMID:25741868
- Gnao1 (guanine nucleotide binding protein, alpha O): ISO from ClinVar PMID:25741868
- Msh2: ISO from ClinVar PMID:25186627
- Abca2: ISO from ClinVar PMID:25741868
- Tpp1: ISO from ClinVar PMID:18283468
- Ppp1cb: ISO from ClinVar PMID:25741868
- Dlg3: ISO from ClinVar PMID:25741868
- Nedd4l: ISO from ClinVar PMID:25741868
- Klhl7: ISO from ClinVar PMID:21828050
- Pigk: ISO from ClinVar PMID:25741868
- Tusc3: ISO from ClinVar PMID:25741868
- Nphp1: ISO from ClinVar PMID:16199547
- mt-Te: ISO from ClinVar PMID:28027978
- Herc1: ISO from ClinVar PMID:28492532
- Zeb2: ISO from ClinVar PMID:15121779
- Puf60: ISO from ClinVar PMID:18059478
- Cc2d2a: ISO from ClinVar PMID:16199547
- Nup214: ISO from ClinVar PMID:25741868
- Sbds (SBDS ribosome maturation factor): ISO from ClinVar PMID:12496757
- Cacna1b: ISO from ClinVar PMID:25741868
- Mthfr: ISO from ClinVar PMID:25741868
- Zc4h2: ISO from ClinVar PMID:25741868
- Pnkp: ISO from ClinVar; ISO from CTD PMID:20118933
- Ppfia3: ISO from ClinVar PMID:25741868
- Nrxn2: ISO from ClinVar PMID:21424692
- Slc16a2: ISO from ClinVar PMID:25741868
- Arhgef9: ISO from ClinVar PMID:17893116
- Rmnd1: ISO from ClinVar PMID:28492532
- Dync2i1: ISO from ClinVar PMID:25741868
- Scn1a: ISO from ClinVar PMID:11940708
- Ep300: ISO from ClinVar PMID:25741868
- Bicd2: ISO from ClinVar PMID:25741868
- Cep97 (centrosomal protein 97): ISO from ClinVar PMID:26539891
- Plxna1: ISO from ClinVar PMID:25741868
- Kpna7: ISO from ClinVar PMID:25741868
- Bcl11b: ISO from ClinVar PMID:25741868
- Edrf1: ISO from ClinVar PMID:25741868
- Pou3f2: ISO from ClinVar PMID:25741868
- Cdkl2: ISO from ClinVar PMID:25741868
- Kynu: ISO from ClinVar PMID:25741868
- Adar: ISO from ClinVar PMID:19060901; ISO from ClinVar PMID:25741868
- Tuba1b: ISO from ClinVar PMID:25741868
- Cic: ISO from ClinVar PMID:25741868
- Hpd: ISO from ClinVar PMID:32581362
- Nipbl: ISO from ClinVar PMID:15146185
- Syn1: ISO from ClinVar PMID:25741868
- Champ1: ISO from ClinVar PMID:23020937
- Wdr44: ISO from ClinVar PMID:25741868
- Myo5a: ISO from ClinVar PMID:25741868
- Twnk: ISO from ClinVar PMID:25741868
- Drp2: ISO from ClinVar PMID:28492532
- Rnu12: ISO from ClinVar PMID:25741868
- Tlr9: ISO from ClinVar PMID:32641753
- Ppp2r1a (protein phosphatase 2, regulatory subunit A, alpha): ISO from ClinVar PMID:25741868
- Bbs2: ISO from ClinVar PMID:25741868
- Gbe1: ISO from ClinVar PMID:25741868
- Ndufv1: ISO from ClinVar PMID:23631824
- Nckap1: ISO from ClinVar PMID:25741875
- Nf1 (neurofibromin 1): ISO from ClinVar PMID:10336779
- Mvk: ISO from ClinVar PMID:10369261
- Nav2: ISO from ClinVar PMID:25741868
- Kif2a: ISO from ClinVar PMID:25741868
- Kptn: ISO from ClinVar PMID:24239382
- Actb: ISO from ClinVar PMID:12325076
- G6pdx: ISO from ClinVar PMID:10221015
- Ndst1: ISO from ClinVar PMID:25125150
- Trpm3: ISO from ClinVar PMID:25741868
- Tkfc: ISO from ClinVar PMID:25741868
- Kcnv2: ISO from ClinVar PMID:17896311
- Abca4: ISO from ClinVar PMID:10958761
- Pou3f3: ISO from ClinVar PMID:25741868
- Pik3ca: ISO from ClinVar PMID:15016963
- Arid5b: ISO from ClinVar PMID:25741868
- Satb1: ISO from ClinVar PMID:25741868
- Vps13b: ISO from ClinVar PMID:12730828
- Cltc: ISO from ClinVar PMID:19344873
- Hibch: ISO from ClinVar PMID:17160907
- Pus7: ISO from ClinVar PMID:25741868
- Ftsj1: ISO from ClinVar PMID:25741868
- Vps4a: ISO from ClinVar PMID:25741868
- Fbn1: ISO from ClinVar PMID:15161917
- Satb2: ISO from ClinVar PMID:17377962
- Hdac2: ISO from ClinVar PMID:11302704
- Thg1l: ISO from ClinVar PMID:25741868
- Mycbp2: ISO from ClinVar PMID:25741868
- Fbxw11: ISO from ClinVar PMID:25741868
- Med12: ISO from ClinVar PMID:10405444; ISO from ClinVar PMID:25741868
- Brca2: ISO from ClinVar PMID:20104584
- Slc25a10: ISO from ClinVar PMID:25741868
- Phip: ISO from ClinVar PMID:25741868
- Tnrc6b: ISO from ClinVar PMID:25741868
- Alg3: ISO from ClinVar PMID:25741868
- Ago2 (argonaute RISC catalytic subunit 2): ISO from ClinVar PMID:25741868
- Mau2: ISO from ClinVar PMID:25741868
- Map1b: ISO from ClinVar PMID:25741868
- Acsf3: ISO from ClinVar PMID:25741868
- Mitf: ISO from ClinVar PMID:25741868
- Rtn4ip1 (reticulon 4 interacting protein 1): ISO from ClinVar PMID:25741868
- Man1b1: ISO from ClinVar PMID:24566669
- Arfgap1: ISO from CTD PMID:20805988
- Slc9a7: ISO from ClinVar PMID:25741868
- Dctn2: ISO from ClinVar PMID:25741868
- Coq4: ISO from ClinVar PMID:25658047
- Slc17a5 (solute carrier family 17 (anion/sugar transporter), member 5): ISO from ClinVar PMID:24767253
- Ndp: ISO from ClinVar PMID:21681106
- Tanc2: ISO from ClinVar PMID:25741868
- Ryr2: ISO from ClinVar PMID:25741868
- Odad3: ISO from ClinVar PMID:25192045
- Ptprc: ISO from ClinVar PMID:28492532
- Rsf1: ISO from ClinVar PMID:25741868
- Cited2: ISO from ClinVar PMID:25741868
- Gls: ISO from ClinVar PMID:25741868
- Cdc45: ISO from ClinVar PMID:28492532
- Rad21: ISO from ClinVar PMID:25741868
- Cask: ISO from ClinVar PMID:18414213
- Lmbrd2: ISO from ClinVar PMID:25741868
- Csnk2a1 (casein kinase 2, alpha 1 polypeptide): ISO from ClinVar PMID:11574463
- Naxd: ISO from ClinVar PMID:25741868
- Ddx3x: ISO from ClinVar PMID:12535527
- Arhgap32: ISO from ClinVar PMID:25741868
- Kcnh1: ISO from ClinVar PMID:25741868
- Med27 (mediator complex subunit 27): ISO from ClinVar PMID:25741868
- Zbtb18 (zinc finger and BTB domain containing 18): ISO from ClinVar PMID:25741868
- Gnas: ISO from ClinVar PMID:17161328
- Smarca4: ISO from ClinVar PMID:25741868
- Cct3 (chaperonin containing TCP1 subunit 3): ISO from ClinVar PMID:25741868
- Ddc: ISO from ClinVar PMID:25001633
- Gnb2: ISO from ClinVar PMID:25741868
- Tafazzin: ISO from ClinVar PMID:25741868
- Stag1: ISO from ClinVar PMID:25741868
- P2rx2: ISO from ClinVar PMID:25741868
- H1f4: ISO from ClinVar PMID:25741868
- Lrp2: ISO from CTD PMID:17632512; ISO from ClinVar PMID:25158045
- Hcn2: ISO from ClinVar PMID:25741868
- Nono: ISO from ClinVar PMID:25741868; ISO PMID:36653413
- Chd5: ISO from ClinVar PMID:25741868
- Ptch1: ISO from ClinVar PMID:25637381
- Tbl1x: ISO from ClinVar PMID:22050706
- Lama2: ISO from ClinVar PMID:25741868
- Sox9: ISO from ClinVar PMID:12783851
- Slc25a4: ISO from ClinVar PMID:25741868
- Prdm12: ISO from ClinVar PMID:25741868
- Pnpt1: ISO from ClinVar PMID:25741868
- Col12a1 (collagen, type XII, alpha 1): ISO from ClinVar PMID:16199547
- Mecr: ISO from ClinVar PMID:17576681
- Pnpla6: ISO from ClinVar PMID:25033069
- Ogdhl: ISO from ClinVar PMID:25741868
- Ahdc1: ISO from ClinVar PMID:24791903
- Hspb9: ISO from CTD PMID:31546644
- Dlat: ISO from ClinVar PMID:25741868
- Pmm1: ISO from ClinVar PMID:9070917
- Nexmif: ISO from ClinVar PMID:23615299
- Mlc1: ISO from ClinVar PMID:25741868
- Prmt9: ISO from ClinVar PMID:25741868
- Taf1: ISO from ClinVar PMID:25741868
- Tbl1xr1: ISO from ClinVar PMID:26769062
- Nup107: ISO from ClinVar PMID:25558065
- Tctn1: ISO from ClinVar PMID:25741868
- Myt1l: ISO from ClinVar PMID:25741868
- Pcx: ISO from ClinVar PMID:25741903
- Mycn: ISO from ClinVar PMID:25741868
- Surf1 (surfeit gene 1): ISO from ClinVar PMID:25741868
- Dennd5b: ISO from ClinVar PMID:25741868
- Fgf10: ISO from ClinVar PMID:25741868
- Ghsr: ISO from ClinVar PMID:14715843
- Kat6a: ISO from ClinVar PMID:17374998
- Pign (phosphatidylinositol glycan anchor biosynthesis, class N): ISO from ClinVar PMID:16199547
- Cog1: ISO from ClinVar PMID:25741868
- Shank3: ISO from CTD PMID:16284256; ISO from ClinVar PMID:23758743
- Loxhd1: ISO from ClinVar PMID:24033266
- Kcnb2: ISO from ClinVar PMID:25741868
- Gabrb3: ISO from ClinVar PMID:24909990
- Lifr: ISO from ClinVar PMID:30311386
- Bap1: ISO from ClinVar PMID:25741868
- Itpr1: ISO from ClinVar PMID:10664581
- Uba2: ISO from ClinVar PMID:25741868
- Dock7: ISO from ClinVar PMID:17576681
- Kras: ISO from ClinVar PMID:16474405
- Dyrk1a: ISO from ClinVar PMID:17576681; ISO from ClinVar PMID:24088041
- Nsd1: ISO from ClinVar PMID:12464997
- Recql4: ISO from ClinVar PMID:12734318
- Nmnat1: ISO from ClinVar PMID:20301475
- Myh3: ISO from ClinVar PMID:16642020
- Wdfy4: ISO from CTD PMID:30559488
- Traf7: ISO from ClinVar PMID:25741868
- Cog6: ISO from ClinVar PMID:26260076
- Osgep: ISO from ClinVar PMID:25741868
- Wdr19: ISO from ClinVar PMID:23683095
- Cntnap2: ISO from ClinVar PMID:19896112
- Mrtfb: ISO from ClinVar PMID:25741868
- Acvr1: ISO from ClinVar PMID:19085907
- Cacna1c: ISO from ClinVar PMID:23861362
- Rac1: ISO from ClinVar PMID:25741868
- Top2b: ISO from ClinVar PMID:28492532
- Abcc9: ISO from ClinVar PMID:22608503
- Btd: ISO from ClinVar PMID:10206677
- Mmp20: ISO from ClinVar PMID:15744043
- Zic2: ISO from ClinVar PMID:11285244
- Kat6b: ISO from ClinVar PMID:22077973
- Kif5b: ISO from ClinVar PMID:25741868
- Myh14: ISO from ClinVar PMID:25741868
- Col2a1: ISO from ClinVar PMID:28492532
- Kdm5a: ISO from ClinVar PMID:25741868
- Pomt1: ISO from ClinVar PMID:23894383
- Sik1: ISO from ClinVar PMID:25741868
- Sema6b: ISO from ClinVar PMID:25741868
- Slc12a3: ISO from ClinVar PMID:12112667
- Avpr2: ISO from ClinVar PMID:15872203
- Arid1a: ISO from ClinVar PMID:25741868
- Cln5: ISO from ClinVar PMID:18414213
- Aldh18a1: ISO from ClinVar PMID:25741868
- Setd2: ISO from ClinVar PMID:25741868
- Mc4r: ISO from ClinVar PMID:10199800
- Rab5c: ISO from ClinVar PMID:25741868
- Yars1: ISO from ClinVar PMID:25741868
- Vps13d: ISO from ClinVar PMID:24776741
- Cdc42bpb: ISO from ClinVar PMID:25741868
- Nars2: ISO from ClinVar PMID:25741868
- Eif2ak2: ISO from ClinVar PMID:25741868
- Cbs: ISO from ClinVar PMID:25741868
- Spen: ISO from ClinVar PMID:25741868
- Ankrd11: ISO from ClinVar PMID:21782149
- Hnrnpu: ISO from ClinVar PMID:22678713
- Col18a1: ISO from ClinVar PMID:28492532
- Mtr: ISO from ClinVar PMID:25741868
- Otog: ISO from ClinVar PMID:10655058
- Bbs5: ISO from ClinVar PMID:19797195
- Gm25313: ISO from ClinVar PMID:25741868
- Aldh7a1: ISO from ClinVar PMID:19142996
- Rapsn (receptor-associated protein of the synapse): ISO from ClinVar PMID:16931511
- Meis2: ISO from ClinVar PMID:25741868
- Iars2: ISO from ClinVar PMID:25741868
- Hnmt: ISO from ClinVar PMID:25741868
- Abcc8: ISO from ClinVar PMID:25741868
- Tert: ISO from ClinVar PMID:21483807
- Camk2d (calcium/calmodulin-dependent protein kinase II, delta): ISO from ClinVar PMID:25741868
- Hsd17b10: ISO from ClinVar PMID:28492532
- Tubg1: ISO from ClinVar PMID:25741868
- Gjb2: ISO from ClinVar PMID:10049954
- Gm24407: ISO from ClinVar PMID:25741868
- Ash2l (ASH2 like histone lysine methyltransferase complex subunit): ISO from ClinVar PMID:26539891
- Clpb: ISO from ClinVar PMID:25741868
- Nsun2: ISO from ClinVar PMID:17576681
- Glra1: ISO from ClinVar PMID:11389164
- Cnot9: ISO from ClinVar PMID:25741868
- Clcn1: ISO from ClinVar PMID:23152584
- Bcl11a: ISO from ClinVar PMID:12196208
- Mpzl2: ISO from ClinVar PMID:25741868
- Cep290: ISO from ClinVar PMID:16682970
- Chd8: ISO from ClinVar PMID:22495309
- Ppp5c: ISO from ClinVar PMID:35361529
- Rad51: ISO from ClinVar PMID:25741868
- Slc18a2: ISO from ClinVar PMID:25741868
- Itsn1: ISO from ClinVar PMID:25741868
- Plcb4: ISO from ClinVar PMID:25741868
- Pepd: ISO from ClinVar PMID:28492532
- Cdk10: ISO from ClinVar PMID:25741868
- Arhgap1: ISO from ClinVar PMID:25741868
- Hikeshi (heat shock protein nuclear import factor): ISO from ClinVar PMID:25741868
- Dpys: ISO from ClinVar PMID:25741868
- Kansl1: ISO from ClinVar PMID:20301783
- Zfp292: ISO from ClinVar PMID:25741868
- Nhej1: ISO from ClinVar PMID:25741868
- Gabra4: ISO from ClinVar PMID:25741868
- Lins1: ISO from ClinVar PMID:25741868
- Cit: ISO from ClinVar PMID:25741868
- Mipep: ISO from ClinVar PMID:24033266
- Smc1a: ISO from ClinVar PMID:17273969
- Kcnq3 (potassium voltage-gated channel, subfamily Q, member 3): ISO from ClinVar PMID:16883520
- Cldn5: ISO from ClinVar PMID:25741868
- Magel2: ISO from ClinVar PMID:25473036
- Mboat7: ISO from ClinVar PMID:25741868
- Atxn7l3 (ataxin 7-like 3): ISO from ClinVar PMID:25741868
- Dcx: ISO from ClinVar PMID:10369164
- Hesx1: ISO from ClinVar PMID:25741868
- Rfx3: ISO from ClinVar PMID:25741868
- Xiap: ISO from ClinVar PMID:19398375
- Ube3b: ISO from ClinVar PMID:25741868
- Ercc6: ISO from ClinVar PMID:10767341
- Ercc8: ISO from ClinVar PMID:19894250
- Upf1: ISO from ClinVar PMID:25741868
- Fryl: ISO from ClinVar PMID:25741868
- Eef1a2 (eukaryotic translation elongation factor 1 alpha 2): ISO from ClinVar PMID:25741868
- Gnptab: ISO from ClinVar PMID:25741868
- Suclg1: ISO from ClinVar PMID:25741868
- Alx4: ISO from ClinVar PMID:19692347
- Usp9x: ISO from ClinVar PMID:24607389
- Arid2: ISO from ClinVar PMID:25741868
- Msh6 (mutS homolog 6): ISO from ClinVar PMID:15483016
- Skic3: ISO from ClinVar PMID:20176027
- Setd5: ISO from ClinVar PMID:24680889
- Sptbn1: ISO from ClinVar PMID:25741868
- Mcoln1: ISO from ClinVar PMID:11030752
- Lrrc7: ISO from ClinVar PMID:39256359
- Fbn2: ISO from ClinVar PMID:28492532
- Sdhb: ISO from ClinVar PMID:16080530
- Sos1: ISO from ClinVar PMID:17143282
- Ighmbp2: ISO from ClinVar PMID:25741868
- Prkar1a: ISO from ClinVar PMID:21651393
- Syp: ISO from ClinVar PMID:25741868
- Csmd1: ISO from ClinVar PMID:25741868
- 2700049A03Rik: ISO from ClinVar PMID:25741868
- St3gal5: ISO from ClinVar PMID:25741868
- Ghrhr: ISO from ClinVar PMID:12444890
- Rnaseh2b (ribonuclease H2, subunit B): ISO from ClinVar PMID:16845400
- Bckdk: ISO from ClinVar PMID:25741868
- Rspry1: ISO from ClinVar PMID:25741868
- Ppp3ca: ISO from ClinVar PMID:25741868
- Lonp1: ISO from ClinVar PMID:25741868
- Pkhd1: ISO from ClinVar PMID:25741868
- Auts2: ISO from ClinVar PMID:21681106
- Mcub (mitochondrial calcium uniporter dominant negative beta subunit): ISO from ClinVar PMID:25741868
- Ocrl: ISO from ClinVar PMID:19390221
- Abcc6: ISO from ClinVar PMID:10835643
- Kdm2b: ISO from ClinVar PMID:25741868
- Zmym3: ISO from ClinVar PMID:24721225
- Mbtps2: ISO from ClinVar PMID:25741868
- Sin3a: ISO from ClinVar PMID:25741868
- Eri1: ISO from ClinVar PMID:25741868
- Asxl3: ISO from ClinVar PMID:25131622
- Scn8a: ISO from ClinVar PMID:23708187
- Letm1: ISO from ClinVar PMID:25741868
- Tubb4a: ISO from ClinVar PMID:24526230
- Glul: ISO from ClinVar PMID:25741868
- Flt4: ISO from ClinVar PMID:19002718
- Phf21a: ISO from ClinVar PMID:25741868
- Prkacb: ISO from ClinVar PMID:25741868
- Thrb: ISO from ClinVar PMID:25741868
- Pax8: ISO from ClinVar PMID:25741868
